microRNA set: GO0070552 brisc complex
Species: Homo sapiens
Database: miEAA, miRWalk GO mature

microRNAs (6):
hsa-miR-107, hsa-miR-124-3p, hsa-miR-183-5p, hsa-miR-193b-3p, hsa-miR-26b-5p, hsa-miR-92a-3p
